# Golgi-associated vesicle membrane

Organism: Gallus gallus
Source: Gene Ontology annotations
Aspect: cellular component
Evidence codes: IBA biological aspect of ancestor; IEA electronic annotation; ISS sequence or structural similarity

The lipid bilayer surrounding a vesicle associated with the Golgi apparatus.

Genes annotated directly (3):
- GPHRB (golgi pH regulator B): located in, ISS
- SPPL2A (signal peptide peptidase like 2A): is active in, IBA | located in, IEA
- SPPL2C (signal peptide peptidase like 2C): is active in, IBA | located in, IEA; ISS

Genes annotated directly: located in, IEA (4):
CSPG5, ITM2B, ZDHHC13, ZDHHC17

Further genes annotated to more specific terms (29):
- CLBA1 (clathrin binding box of aftiphilin containing 1)
- ARCN1 (archain 1)
- AP1S3 (adaptor related protein complex 1 sigma 3 subunit)
- CLTA (clathrin light chain A)
- RASSF9 (Ras association domain family member 9)
- KDELR3 (KDEL endoplasmic reticulum protein retention receptor 3)
- AP2B1 (adaptor related protein complex 2 beta 1 subunit)
- COPG2 (coatomer protein complex subunit gamma 2)
- AP1S2 (adaptor related protein complex 1 sigma 2 subunit)
- COPE (coatomer protein complex subunit epsilon)
- TMED3 (transmembrane p24 trafficking protein 3)
- COPG1 (coatomer protein complex subunit gamma 1)
- AP1M1 (adaptor related protein complex 1 mu 1 subunit)
- SLC18A3 (solute carrier family 18 member A3)
- COPB1 (coatomer protein complex subunit beta 1)
- AFTPH (aftiphilin)
- CLTC (clathrin heavy chain)
- SYNRG (synergin gamma)
- COPZ1 (coatomer protein complex subunit zeta 1)
- CLTCL1 (clathrin, heavy chain-like 1)
- AP1G1 (adaptor related protein complex 1 gamma 1 subunit)
- TMEM199 (transmembrane protein 199)
- COPB2 (coatomer protein complex subunit beta 2)
- AP1B1 (adaptor related protein complex 1 beta 1 subunit)
- CLTB (clathrin light chain B)
- AP4B1 (adaptor related protein complex 4 beta 1 subunit)
- COPA (coatomer protein complex subunit alpha)
- LOC107050649 (AP-1 complex subunit sigma-1A-like)
- KDELR2 (KDEL endoplasmic reticulum protein retention receptor 2)

Identifier: GO:0030660
Parent terms: is a cytoplasmic vesicle membrane; is a bounding membrane of organelle; part of Golgi-associated vesicle
Child terms with annotated genes: trans-Golgi network transport vesicle membrane (17); COPI-coated vesicle membrane (12)
